Set: T84
Species: Homo sapiens
Database: Harmonizome dataset Klijn et al., Nat. Biotechnol., 2015 Cell Line Gene Expression Profiles
Set type: cell line
Association: gene-cell line associations by differential expression of gene across cell lines
Measurement: gene expression by RNA-seq

High expression (1532):
DDIT3 ZFAND2A ZNF674 NOPCHAP1 SELENOK JPX MT-TP TMEM242 ZNF75D NKAP RBM41 ARMC10 BUD31 RNF113A ZNF195 DDX55 PIN4 STAG3L4 PBDC1 TRA2A ORC3 MAGOH KRABD4 KRCC1 ARPC3
VPS29 GPCPD1 ZNF621 PPIL4 TSLIG2 PSMB1 NFE2L3 NOXA1 PECR ACAA1 MTRNR2L8 SBDSP1 IFITM1 SLC25A43 CATSPER2 DNAJC2 RSRC2 IFI35 IRF9 LONRF3 HPRT1 DNAJB11 TMEM141 METTL27 HOXB7
RFC5 DIAPH2 HEBP2 RBMX2 NDUFA12 MRPL18 MALAT1 SLC12A2-DT GUCY2C RPL36A UBC ARG2 PRELID2 THAP9-AS1 ZNF140 LINC00910 ALKBH6 LGALS3 CENPW GK TMEM41B CCDC73 GTPBP2 SUMO1 MRPL17
BRAP SAT1 TSEN2 HDAC8 TSG101 PDZD11 RPL39 ZNF774 CMAS DLEC1 TRIM21 PTCD1 DNAJC19 ZNF600 IFNGR1 MGC72080 MUC12 TPMT MPHOSPH10 H4C16 DNAJB1 NUP37 ZCCHC8 OAS1 RPL27A
ALG13 UPF3B EXOSC1 STYXL1 MAPKAPK5 MRPL32 RPF2 TGIF1 IFI27 CNBP MIR616 SNORA69 COA8 C4orf33 ARHGAP18 SIRAL2 ETV7 DLGAP1-AS2 PSMA1 RSL24D1 PSME2 HSPA6 MTFR2 MITD1 EIF3M
TRMT11 TAF1D LENG1 MT-TT FAM86FP NBR2 FTX YIPF4 PCGF1 APTR EXOG OXSR1 COQ10B MTRFR NOSTRIN COX7B SLC25A38 FAM204A RAB6A TAF10 OASL LSMEM2 GTF2IRD1 EMC4 DHX58
ZNF394 PRDX5 VSIG10 ZP3 DERA THOC7 SNORA70 RPGR CCDC59 TIMM17B PFDN2 CEBPZOS COX19 MUTYH WDR74 OGT METTL5 DLG3 GOT1 PRR13 IRF7 SIAH1 BLOC1S1-RDH5 IFRD1 SNRPF
TPRKB GSPT2 PLSCR1 MTRNR2L2 CSRNP1 ANAPC16 DNAJC7 BLOC1S1 MYD88 BATF2 TMT1B HNRNPAB DIABLO NR1D1 CARS1 TMEM126B NR4A2 RPL14 PUS1 TUBE1 PIGZ EIF2AK2 PLBD1 LRRFIP2 ZNF263
SERPINB1 SLC25A28 ASF1A YIPF6 KGD4 MT-TE RCN1 SDHD NUS1 CEP95 CYP2R1 NDUFA1 ZXDB SNHG1 ZNF816 SNORD36A EIF1B PIGL TMEM35B SLC67A1 MT-TY SLC3A2 HDHD3 MT-TC PRPF39
PDCD2 SMIM22 LOC644794 RPL6 NT5C3A MAGOHB TRIM26 MRPL48 HOXB9 PLEKHG6 PTPMT1 MT-ATP6 NR2C1 LOC100507217 SIGIRR IGBP1 PPA1 SCARNA9 MRPL16 SARNP CBX3 COMTD1 PEX16 MT-ATP8 ZBTB2
HKDC1 GRIPAP1 PPP1R15A ZSCAN16 PDIA3 AGPAT2 LOC399900 ARHGAP27P1 IER3 H2AJ LAMP3 MUC3B EIF3J PQBP1 MT-TL2 RPLP2 TXNDC12 RNF7 TSR2 PSME1 GATC DGUOK EPB41L4A-AS1 PCK2 HES1
CHMP2A GTPBP10 COX6B1 NPIPB5 CCDC112 CCDC174 MT-TH USP50 ZBED5 MAP3K13 ERP44 EXD3 ZUP1 ABRACL ALDH2 COX5A OCRL EXOSC7 UBE2N NKRF LIN7C POLR1H MED7 MACROD1 GFPT1
PDCD2L SHROOM1 AARSD1 LTV1 CEBPG FKBP2 TIMM23 CEP43 RAP2C SPDYA PPCS RBCK1 SNORA25 MRRF ZC3H15 RN7SL1 CYP3A5 SH3YL1 EBP CYCS LSM12 TDP2 MAP1LC3B NT5DC1 COG1
KATNBL1 CTH COQ3 PGGT1B FOS AEBP2 COX5B LOC100507577 TRPT1 PPIG SELENBP1 HSPA1B ZNF321P ABHD11 PAM16 SELENOS BCL2L2-PABPN1 MRM2 TRIB3 NOP58 TBC1D12 PRICKLE3 RNF181 FNBP4 SNORA29
FAM162A ANKRD19P SCARNA2 LINC03040 RBM6 SP100 ZNF888 EXPH5 INO80B P2RX4 PABPN1 ZNF816-ZNF321P PPIH SSBP1 PTPRB C6orf136 PARL PLEK2 NEK3 TMEM54 SP110 TMEM219 SNX9 CFAP298 ZNF3
PSMG3 ZNF138 SEM1 AIFM2 ANKRD49 ZFYVE27 POP5 GATAD1 SLC37A4 CDCA7 MRPL22 LOC100507557 AP1S1 ITFG2 ATF3 BUD23 SSR4 SNORA53 SNORD14B MUC3A TTC17 SNORA3A SMIM26 ACOT13 SBF2-AS1
VHL HSPA5 SNORA20 BCAP31 MT-TG MRPS35 DHRS7B BEST1 ATE1OSP ARL6IP4 KCTD13 MAGT1 PPP1R26-AS1 GNL2 RPL41 STEEP1 PPP1R11 PSMD13 PGAP2 ACADS SETD6 COX7A2L MT-TK MT-ND4L SMIM15
EIF5B SH3D19 SNORD14A ZNF83 ARL17A GSDMB TSPAN6 PREP EPB41L2 LOC100294341 FABP6 FAR2 EIF2AK1 ZFAND5 SURF1 SNRPG LYRM1 ACSM3 SNHG32 GRPEL2 C1GALT1 TAS2R19 PABPC1L IFIT5 MT-ND6
PNRC2 POC1B TSPAN31 YAE1 RAB21 FYRD1 PRR5L EDF1 DUSP6 CIAO2A SNHG7 ZFAND1 PSME3IP1 SGF29 GSTK1 UTP14A H1-0 SQOR PHF11 PSMD10 SLC25A39 COA3 FANCL C6orf62 MTRES1
DEPDC4 RHNO1 WBP11 EPB41L4B SYCP3 CWC15 UQCRH MIA2 GGCT OAS2 USP3 SNRNP35 PIGC NDUFS3 RWDD1 GORASP1 LOC493754 USP3-AS1 DAPK2 NSMCE4A MT-TR NUP43 DDX60 TMEM208 ABITRAM
KDM4A-AS1 WASHC3 C6orf47 FLNB-AS1 ASNS WAC-AS1 H4C5 EMD HOXA5 MT-TS2 SINHCAF NRARP TMEM179B RPL7A RPL24 RSL1D1 NUDT5 PSMA3 ZNF805 ADAT2 MIR4461 GTF2IRD1P1 ZNF277 SYNC CCDC192
HROB ETFRF1 POLR1C MTA3 FRA10AC1 PSMG2 MRPL45P2 DNAJC17 UBE2A PIGA LUC7L SAR1B DPY30 CLK1 PER2 TMEM260 ZNF841 PLPP2 LOC100508408 TMED6 COG5 CD164 COX6A1 AIMP2 MLXIPL
ZNF57 DNAJA2 ZNF160 SYF2 SEPTIN7P2 MOB2 ETV4 EAPP SNORD89 DPH7 GEM GPR160 COX4I1 SUCLG1 CYSTM1 CIRSR JRKL ZNF33B RAB10 PAQR8 LOC100506606 FBXO34 MCTS1 PDXDC2P ARL13A
HSPA9 AXIN1 PATL1 CLIC1 ISCU CEACAM1 PMPCB ZBTB3 OAS3 ZFP36 TIMM10 IFNGR2 SDHAP2 PDAP1 KANSL1L MRPL23 RASSF3 SLC25A25-AS1 RPL36AL UPRT PNPT1 TAFAZZIN SNORA72 RBM17 CSAD
NAA20 RNASET2 TRAIP NRBF2 WTAP SNORA56 GTF2E2 OFD1 PKP2 ORMDL2 PEX13 EMG1 SCAF8 CIB1 GTF2F2 GAS5-AS1 EPCAM RBM3 TMEM139 NOP16 RPE PAXX FAM219B RTRAF RRN3
SLC4A9 RRP9 RBAK MTND2P28 ACSL5 MX1 VEGFA FHIP1B SLC67A1-AS NHSL1 GSAP TSPYL2 DNAH1 LOC100129361 MYO15B SURF2 RPS7 UQCC6 LTBR IER2 CIMIP2A CEP83 TMCO6 SAPCD1 SNORD36C
RMND1 WDR5B IDH3G RETREG3 DDIT4 ZBTB8A DCDC2B ELP6 METTL26 STAG2 SLC25A16 PTRH2 MIR4271 ETS2 TSLIG1 IL17RB FMR1 DERL2 PTS RNF43 CD9 MIX23 IFIT1 SFXN4 SNORD63
HDAC2 PRSS8 PDIA3P1 SIRT3 RLIM TRIM5 GAS5 ZFAS1 NUP107 WDR88 CCDC66 CDK7 MAIP1 BSG MAPRE3 MLX ENOPH1 CTSS TRAF2 TIMM9 RPS18 FAM133B HLA-F FAAH SNORA59A
POLR2I FLJ21408 SNORA3B HAUS7 CALCOCO2 PP2D1 RPPH1 GPX2 DHX32 ZNF587 FCSK LSG1 TMEM248 ZNF12 LBX2-AS1 PMS2CL RAB3IL1 NUTF2 AIMP1 DUS4L CASK SUPT7L HECA RNF146 MANF
SNX22 ECI1 YY1 ERRFI1 ACADVL MPLKIP MRPS33 MTX2 HSD17B12 CEBPA SFT2D1 MAP7 RPS13 PSMB8 YARS1 HPCA ARMCX5 GMDS ERP29 PPIE BRD7 RPP21 RAB25 LIPT1 SCNM1
TMEM243 SNORA41 ADIPOR2 CCT6A2P MTPAP ATP5F1C CDHR5 SNORD38A PRH1 NOX1 LOC100506860 DCLRE1C VRK2 NKAPP1 MTIF3 AMN SNHG17 ATPAF1 BTG1 TCEAL4 HSH2D ZFAND2B MIS18A NUDT4B ELOB
LINC00673 TNFAIP8L2-SCNM1 UQCRQ CHPT1 ABCA15P TALDO1 TES TIAL1 TMEM126A COA5 SEC14L1P1 GET4 SBF2 TMEM60 TAF7 ELP4 C8G PA2G4P4 TMEM44 C3orf62 TRIM38 MEAF6 SAP18 RASSF7 SGK2
FAU PRDM4 SNORA18 BTBD18 RMRP MED8 RBM25 TOMM7 EOLA2-DT EMC7 ALKBH3 MXD1 TAS2R20 NDUFAF7 FBXO30 SFSWAP SULT1A2 ACVR1B ECHDC2 ENTPD5 POLR2H NUP42 APOBR CFAP68 CCNK
HIP1R ARL4A NHSL1-AS1 PARP9 DTX2 CNTD1 DUS1L SIAE SLC39A5 RNR2 LLPH ERVK3-1 SPON1 IFIT3 MYG1 SBDS TLCD2 SMIM3 HMGN5 MTRNR2L1 SNORD14E GDF15 IFI6 WDR45 XPOT
RMI2 MT-TL1 PEX7 HMOX1 TMSB4X UBXN1 UBE2I SNORD60 NDUFS5 ZMYM5 SNHG5 ARHGEF10L NMRAL1 EIF2A RPL10 BCCIP SLC25A27 EEF1AKMT2 ZCRB1 NDUFAF3 PYM1 RNF149 NASP SETD3 ZNF213
TFAP4 METTL15 PRKAB1 RESF1 BAIAP2L1 ME1 MCRIP2 ZRSR2 VCF1 SENP6 POLR2G UBE2B SH3BGRL2 ZNF320 CCNB1IP1 POC5 AGAP11 UBE2L6 MRPL47 CACNB2 CERS5 PRMT3 SNORA52 VDAC1 RPS15A
CTBP2 PIGB LDHC PNPLA8 FUT2 PPIB VMP1 WSB1 SDHAF4 NCBP2 ZMYND19 AIFM1 TMEM9B LCMT1 LETMD1 ATG12 PFDN5 UQCC4 DBNDD2 PMCH PSMB8-AS1 SCP2 SCARNA12 SCARNA17 NDUFA9
PFDN1 LOC100506314 SNORD69 NOD1 MGST1 KDM7A NEBL ZNF620 MTHFD1L MCCD1 HCP5 GARS1 NFYB CXorf38 PNRC1 HAUS5 HYPK NDUFB4 TMEM216 ZC3H8 EEPD1 EIF3I ZNF565 TLDC2 CALML4
SLC25A45 RN7SL2 SNORA33 DMKN SNORD14D LURAP1L LGALS4 ZNF205 ADIRF-AS1 PARP6 HMGA1P4 NPIPA5 APRG1 NOL7 NBDY DNASE1L1 ASS1 TMLHE FAM149B1 POC1B-GALNT4 DND1 ATP5PD OARD1 PBLD INO80B-WBP1
TRABD2A YBX2 TST SNORA8 LSM5 ZXDA CLEC4A MIR570 POLR2J LOC441242 HDDC2 ATP6V0E1 RAB5A SNORD97 GALNT4 CZIB DAP3 RPS24 GPT2 CDK5RAP3 CENATAC HIBADH SOX9 NR1H3 ALG1L2
RPL29 PARP14 ZNF761 PTMA RNF114 SYS1-DBNDD2 CMTM8 STK26 EIF1 RPL12 RP9 OCIAD2 RPP38 TIMM8B SNORD100 PHYKPL LOC100505716 GHITM SLC35B1 C14orf119 PSMB10 PDCL3P4 ATP5MG IFIH1 PGRMC1
GOLT1B DCUN1D3 TRAF3IP2 ORC6 DNASE1 TRIM68 RTCA CLDN7 LAS1L CDNF ARR3 ARRDC1 EGR1 NMI GMPR ZNF274 AK2 ATP5MF-PTCD1 PEX3 HTATIP2 SPPL3 KRTCAP3 ZNF547 FAM24B-CUZD1 PSENEN
TNFRSF10B PLEKHH1 RN7SK HAX1 MSH5-SAPCD1 GLUD1 TRAPPC2B MPIG6B SLC67A2 LRIF1 CATSPERZ ADIRF SPIN2B CCDC12 SNHG15 SIL1 SERF2-C15ORF63 PFDN6 SATB2 U2AF1 CFAP73 MORF4L2-AS1 ZDHHC9 ISG15 PPP1R26
CKB SMUG1 C7orf25 GP6 LOC391322 PMM2 SNORA13 PILRB CLN3 ZNF408 NAA10 NIT2 DYNLRB1 PSPH TTC39B JUN CHST7 INE1 ACY1 KCTD6 CIAO1 EBAG9 MUC20 ZNF200 POLR2C
GLYCTK ZNF638 PPP2R2D ARHGAP27 NOP10 SRP19 ADORA2B RPL31 MT-CO2 MKRN2 TRAF6 DNAH11 ESRRA CCDC183 PTPRH SNORD22 PIM1 RPL32P3 THOC6 COXFA4L3 OSER1 SNORD15A APOBEC3A VTI1B MT-TN
PIGH SNORA7A STX17-AS1 PCLAF PRPH KLF5 SOWAHC NADSYN1 RPSA RPS14 ABHD14A-ACY1 TPD52L1 HLA-A ZNF460 MRPS15 ADAP1 SNORA62 MRPL41 FHIT SNORC MUC6 UXT EBPL CWF19L1 CDHR2
LARP7 PHLDA2 PDSS1 HUS1 MIRLET7D CCNL1 WDR53 COP1 PDCD6IP RAD9A TMEM87A IL15RA TRIB1 SIMC1 KIN SEC16B DYNLT1 R3HDM4 AP3S2 TRIM78P KLHDC4 TMEM50B ARL1 UACA ZDHHC23
RIGI RPL27 CES3 MT-TQ SNORA75 HCG25 IAH1 LRP5L AIFM3 C2orf15 RNFT1 EXOSC8 WDR13 GORAB ARL14EP GPBP1L1 PA2G4 ARFIP2 MTIF2 CCDC90B PLP2 SLC4A5 GNG5 MT-ND5 MT-TA
CAMLG PAXBP1-AS1 EFNB1 XIAP NFIL3 RBM4B ERMARD XYLB SNORD15B NBR1 PEBP1 DNAH3 SNX5 SLC8B1 IGF2BP2 FOXO4 VIL1 PPFIBP2 ANAPC10 ZSCAN29 IQGAP3 SIRT5 LINC01004 TMEM41A TMC4
MORC4 CCDC32 ABHD17C USP18 ITPKA HOXB3 TAX1BP1 GABPB1 GPRC5A CIAO2B SLC41A2 ACP1 ARID5A TMEM203 ZDHHC13 AKTIP LOC728730 MKRN1 FBXO16 STK38L PLEKHG1 SAP30BP MIR1244-1 CYP2D7 IFIT2
IL32 MIR3198-2 SLA2 ZNF385C S100A14 MIR611 PABIR2 PYGB KCMF1 GOLGA2P5 FAM3A ZMYND15 MRPL1 CCDC120 HNF1A ZNF23 ATP5MJ SLC25A14 ODF2L KLHL42 CIDEC COA1 TCF7L2 TMEM258 ZNF524
TXN MX2 KRABD5 MIR4263 SPIRE2 SPSB2 ABHD14B KRTCAP2 USP30 LDHD CATSPER2P1 MLEC DESI1 MSH5 KCTD5 CYB5B SLC43A1 NEAT1 ZNF165 MTERF3 HMCES FKBP3 CFAP69 ANO9 ACOX1
CLNS1A TMSB10 GLA YAF2 AMBRA1 CEBPZ HSP90B1 TROAP GATD1 GNL3 CHDH MIR324 IL23A TSSC4 CCNI2 RAD54B TMEM184A ARHGAP12 DUSP16 BBC3 FAM151A LIPH NDUFA3 RPS4X KMT2E
RAD51AP1 CSNK2B RHOG DDC MIR4647 PARD6B MICOS10-NBL1 TCF7 MRPL42 LIN37 INTS13 MT-TW PCNP TRMT112 IP6K2 FTH1 EED BAIAP2L2 ZNF44 CDC42SE2 DNAJB9 RDH5 TOMM20L FGFR1OP2 LRRC75A
SKIL L3MBTL3 NUDT1 SLC7A8 THG1L WARS1 ZFYVE19 HPF1 ARHGEF9 SDHAF1 TRIM39-RPP21 COPB1 ALAS1 MORF4L2 REPS2 SEC63 PIWIL4 HSP90B3P RFXANK FAM50A DEDD NIT1 VDR NFKBIL1 MIR3614
DICER1-AS1 SNRPB2 LOC283335 NAP1L4 FBXO22-AS1 UBA2 N4BP1 RPAIN CINP TFB1M SNORA2C FTO-IT1 MLKL AFTPH NDFIP1 IMMP1L MDS2 PYROXD1 CAT ZNF77 GCLC ZCCHC9 SPATA7 NUCB2 ADPRM
MFF HERC6 MSANTD2 MESD SCARNA10 C11orf58 PSMA3-AS1 FARSB NSMCE1 CHAC1 PERP TTC19 LGALS9 SSB SCART1 TRMT10B RPS8 ZNF480 TFCP2 ARPIN-AP3S2 ARF6 ERN2 ATP23 KCNN4 SNORD36B
FEM1C GALE CSTF2 ALG3 SP6 IRF2BP2 PPP2R5C RPP14 LMBRD1 TMEM62 SLC6A9 CCPG1 SNORA67 GUSB RFC4 NPIPB3 IFNAR2 LSM8 MST1R FANCF TMC7 EIF4A2 LOC727896 MATN1-AS1 ERH
TRIM34 ZNF350 NBL1 FAM193B SEC11A MRPS10 MISP LINC01000 ZNF587B NACA RPL36A-HNRNPH2 PSMA4 ETFA PARP12 LRRC37A3 RPIA COQ9 CRACR2B HIGD2A MGST2 TIMP1 SNRPA1 SNRPA RPP25 SHISA5
DTX3L TAF1 CRYL1 DNAJC24 TMEM223 TMEM69 RALA P4HTM EIF4EBP1 SYNJ2BP-COX16 LOC401052 EFNA1 EEF1G RPL13AP20 ECHDC1 NUP50-DT DRC12 ZNF586 HOXA3 PAXBP1 LDAF1 GALK2 FAM220A BCL2L15 EWSR1
DOC2A CASP6 FOSB ESRP1 PPP1R2 PDHX NSMCE2 PATL2 FERMT1 KCNQ1 ZNF92 TM9SF3 SOCS2 BORCS5 TRIM36 NT5C ZNF766 PIBF1 SLC35F2 SLC50A1 LRRCC1 BNIP1 STYK1 DDX11 ANXA4
LRRC75B MT-TI ADM2 KANSL2 NOC4L CAPNS1 HOXA-AS3

Low expression (100):
- HDLBP (high density lipoprotein binding protein)
- SUMF1 (sulfatase modifying factor 1)
- LOC100128105
- BARD1 (BRCA1 associated RING domain 1)
- RAD21-AS1 (RAD21 antisense RNA 1)
- MIR3618 (microRNA 3618)
- PIGS (phosphatidylinositol glycan anchor biosynthesis class S)
- ZNF407 (zinc finger protein 407)
- AP2A1 (adaptor related protein complex 2 subunit alpha 1)
- SMARCA5-AS1 (SMARCA5 antisense RNA 1)
- WDR7 (WD repeat domain 7)
- PPP5D1P (PPP5 tetratricopeptide repeat domain containing 1, pseudogene)
- BICD2 (BICD cargo adaptor 2)
- SLC71A1 (solute carrier family 71 member 1)
- TRIM23 (tripartite motif containing 23)
- MIR4743 (microRNA 4743)
- SUFU (SUFU negative regulator of hedgehog signaling)
- ENO1-AS1 (ENO1 antisense RNA 1)
- ZBTB41 (zinc finger and BTB domain containing 41)
- CSNK2A3 (casein kinase 2 alpha 3)
- RBM12B-AS1 (RBM12B antisense RNA 1)
- DSTYK (dual serine/threonine and tyrosine protein kinase)
- TSNAX-DISC1 (TSNAX-DISC1 readthrough (NMD candidate))
- SLC25A18 (solute carrier family 25 member 18)
- C20orf204 (chromosome 20 open reading frame 204)
- ELP1 (elongator acetyltransferase complex subunit 1)
- FARSA (phenylalanyl-tRNA synthetase subunit alpha)
- UBE2MP1 (ubiquitin conjugating enzyme E2 M pseudogene 1)
- CIC (capicua transcriptional repressor)
- SF3A1 (splicing factor 3a subunit 1)
- SEPTIN2 (septin 2)
- GPATCH2 (G-patch domain containing 2)
- ITPR1 (inositol 1,4,5-trisphosphate receptor type 1)
- FAM168B (family with sequence similarity 168 member B)
- IPO11 (importin 11)
- IPO9 (importin 9)
- SRGAP2B (SLIT-ROBO Rho GTPase activating protein 2B)
- HSPA8 (heat shock protein family A (Hsp70) member 8)
- DHX9 (DExH-box helicase 9)
- C1D (C1D nuclear receptor corepressor)
- TP53TG5 (TP53 target 5)
- CCNT2-AS1 (CCNT2 antisense RNA 1)
- GBF1 (golgi brefeldin A resistant guanine nucleotide exchange factor 1)
- ERCC6L2 (ERCC excision repair 6 like 2)
- SLC38A12 (solute carrier family 38 member 12)
- AMHR2 (anti-Mullerian hormone receptor type 2)
- LINC01963 (long independently transcribed non-coding RNA 1963)
- DHX29 (DExH-box helicase 29)
- B9D2 (B9 domain containing 2)
- COPS4 (COP9 signalosome subunit 4)
- CAND2 (cullin associated and neddylation dissociated 2 (putative))
- MIR1306 (microRNA 1306)
- BLTP2 (bridge-like lipid transfer protein family member 2)
- SPECC1L (sperm antigen with calponin homology and coiled-coil domains 1 like)
- BROX (BRO1 domain and CAAX motif containing)
- SNAP47 (synaptosome associated protein 47)
- AP1B1 (adaptor related protein complex 1 subunit beta 1)
- SLC25A44 (solute carrier family 25 member 44)
- CDKL5 (cyclin dependent kinase like 5)
- SLC9D1 (solute carrier family 9 member D1)
- ZNF543 (zinc finger protein 543)
- SRGAP2 (SLIT-ROBO Rho GTPase activating protein 2)
- MIR555 (microRNA 555)
- MIR4745 (microRNA 4745)
- CFAP126 (cilia and flagella associated protein 126)
- TBCD (tubulin folding cofactor D)
- PRKDC (protein kinase, DNA-activated, catalytic subunit)
- ABCB10 (ATP binding cassette subfamily B member 10)
- CLTCL1 (clathrin heavy chain like 1)
- FBXW11 (F-box and WD repeat domain containing 11)
- MED24 (mediator complex subunit 24)
- HSPA12B (heat shock protein family A (Hsp70) member 12B)
- SNORD118 (small nucleolar RNA, C/D box 118)
- NUP155 (nucleoporin 155)
- PIK3R4 (phosphoinositide-3-kinase regulatory subunit 4)
- FEM1B (fem-1 homolog B)
- PIGN (phosphatidylinositol glycan anchor biosynthesis class N)
- GTF3C1 (general transcription factor IIIC subunit 1)
- ZNF281 (zinc finger protein 281)
- NBPF11 (NBPF member 11)
- DTYMK (deoxythymidylate kinase)
- KBTBD6 (kelch repeat and BTB domain containing 6)
- CDK12 (cyclin dependent kinase 12)
- CCDC157 (coiled-coil domain containing 157)
- ADAT3 (adenosine deaminase tRNA specific 3)
- ODAD3 (outer dynein arm docking complex subunit 3)
- WDR47 (WD repeat domain 47)
- POLR2B (RNA polymerase II subunit B)
- RPTOR (regulatory associated protein of MTOR complex 1)
- CERT1 (ceramide transporter 1)
- METTL13 (methyltransferase 13, eEF1A N-terminus and K55)
- DRC3 (dynein regulatory complex subunit 3)
- AKT1S1 (AKT1 substrate 1)
- NAALAD2 (N-acetylated alpha-linked acidic dipeptidase 2)
- NUP133 (nucleoporin 133)
- LPCAT1 (lysophosphatidylcholine acyltransferase 1)
- AKT2 (AKT serine/threonine kinase 2)
- GTF2A1 (general transcription factor IIA subunit 1)
- MUL1 (mitochondrial E3 ubiquitin protein ligase 1)
- LARS2 (leucyl-tRNA synthetase 2, mitochondrial)
